Organism: Homo sapiens
Source: ChIP-Atlas target genes
Method: ChIP-seq peaks within 1 kb of the transcription start site, averaged over public experiments; at most 1,000 genes are listed

Genes ranked by mean peak score (275):
CCNO ARAP3 DCAF8 LYSMD4 ARHGAP30 LENG8 THAP4 CTTNBP2NL TTC1 ECI1 YIPF4 ADAR BCL6B SCMH1 SPATA1 GNG5 INTS9 HMBOX1 SIX1 XCR1 MMUT CENPQ IL17F NBN SCARB1
BRD2 MTO1 CYP4F11 NEU1 RNF122 GTPBP2 RASSF4 DCTN6 CHD3 DDX50 PNRC1 TULP3 FUNDC1 SPOPL MSANTD4 H2BC13 H2AC13 PRCC TMEM109 SNF8 H2AC16 KIFC3 ANKRD36 MED21 SPATS2
ZNF829 ZNF568 AHRR CCDC170 PAN2 CACHD1 CASC3 PFKM RSPH4A OAT COL6A1 LLGL1 HDDC2 RND1 ERVMER34-1 SNUPN ZNF233 ZNF71 RAPGEF2 TEX19 ZNF773 HLA-F TNFSF11 MYO3A GHR
ZCCHC24 UBE2QL1 NAGPA SPACA6 TSLP TRIM15 MTPN LUZP6 DST BEND6 ST8SIA1 H2BC12 H2AC12 ARSA RRN3 NOL6 ZNF181 ASGR2 ERAP1 CDK15 TAF12 RASD2 LGR6 SPRING1 RNFT2
POLR2J3 ATXN7L2 RABGAP1L LPAR3 CLTC RACGAP1 SMAP2 ANKFY1 PTPRU SCAMP3 RAB7B ZNF527 NUF2 NME1-NME2 NME1 ACTN2 ZNF383 SPATS2L CCDC187 TRIM44 RAI14 ECE1 CWC25 SPSB1 STX16
IRX3 GPR137 ST7L CAPZA1 HOXB13 H2BC26 H2AC25 PCGF3 LEKR1 MTFMT ZNF790 GAGE2C GAGE2B GAGE2A ISL2 ZNF573 LBX1 ANTKMT RBSN SMG7 PROX1 PGK1 NEMF LRFN3 EFHB
IDS PDZD8 WNT8A DRC2 SPDYE14 SPDYE10 GBA1 CWF19L1 RHOBTB1 CATSPERG MDGA1 ZNF793 GDF5 ITGB3BP EFCAB7 IFT46 TADA1 SLC2A12 RPL36 IER2 PAICS PRRT4 ZNF300 HEBP2 ARFGEF2
LOC112694756 CLPB TRPM6 SPEF2 SRFBP1 ASAH1 BRD7 APPBP2 NOP16 HIGD2A DHRS13 NME8 TGFB3 SLC25A6 OAS1 WASF2 TIAL1 CASP7 ZNF566 TRAPPC9 CHRNA7 CHD4 PCNX2 DDX3X GDF11
IFNAR1 PAFAH2 ELAVL2 ZMPSTE24 ODAD2 AMDHD1 MUC1 PRKAR1A VANGL1 USP17L15 DARS2 CENPL SSBP1 MRPS35 MRPS31 ST8SIA2 CIC RASGRF2 PNPO ZYG11B LACTB DBF4B KDM3A CELF3 ADA
LSR CPN2 CFAP36 ZNF260 SEMA5B FBXW7 ZNF345 LAMTOR4 ZNF284 NECTIN2 KISS1 DICER1 BLCAP USPL1 HMGB1 POLR1H TAF9 RAD17 AK6 ZBTB45 SLC24A1 OPN4 INTS14 FOXK1 DEDD
CA11 ADAMTS10 ZNF571 ZNF540 WDR70 SMG8 SAMD4B ZNF780B ZNF529 ZNF382 ADGRG1 YWHAB PAXBP1 EBF1 HMGN3 TMEM259 SF3A3 SCAMP5 COQ8B AJUBA RPL37 CD300A C2CD2 MRPL21 IGHMBP2

Factor: ZNF680 (zinc finger protein 680)
